Organism: Rattus norvegicus
Source: Gene Ontology annotations
Aspect: biological process
Further genes annotated only to more specific terms: 803
Evidence codes: IBA biological aspect of ancestor; IEA electronic annotation; ISO sequence orthology; ISS sequence or structural similarity

Genes annotated directly (10):
- Zc3h10 (zinc finger CCCH type containing 10): acts upstream of positive effect, ISO
- Spout1 (SPOUT domain containing methyltransferase 1): acts upstream of positive effect, ISO
- Pum2 (pumilio RNA-binding family member 2): acts upstream of or within, ISO | acts upstream of positive effect, ISO | involved in, IEA
- Zc3h7a (zinc finger CCCH type containing 7 A): acts upstream of positive effect, ISO | involved in, IEA
- Rc3h2 (ring finger and CCCH-type domains 2): acts upstream of or within, ISO | involved in, IEA
- Trim71 (tripartite motif containing 71): acts upstream of positive effect, ISS; ISO | involved in, IBA
- Zc3h7b (zinc finger CCCH-type containing 7B): acts upstream of positive effect, ISO | involved in, IEA
- Pum1 (pumilio RNA-binding family member 1): acts upstream of or within, ISO | acts upstream of positive effect, ISO | involved in, IEA
- Rc3h1 (ring finger and CCCH-type domains 1): acts upstream of or within, ISO | involved in, IEA; ISO
- Fxr1 (FMR1 autosomal homolog 1): involved in, ISS; IEA; ISO

Genes annotated directly: involved in, ISO (7):
- Ace (angiotensin I converting enzyme)
- Cav1 (caveolin 1)
- Cdc37 (cell division cycle 37, HSP90 cochaperone)
- Gcnt2 (glucosaminyl (N-acetyl) transferase 2)
- Larp4 (La ribonucleoprotein 4)
- Matr3 (matrin 3)
- Matr3-ps2 (matrin 3, pseudogene 2)

Genes annotated directly: involved in, IEA; ISO (4):
Atg14 Larp1 Mettl16 Parp9

Genes annotated directly: involved in, IBA (11):
Pabpc1l, Pabpc1, Rbms3, Rbms2, Rbms1, Pabpc5, Pabpc1l2a, Pabpc4, Pabpc2, Pabpc1l2b, Pabpc6

Genes annotated directly: involved in, IEA (6):
Lin28b, Rida, Fxr2, Tent2, Igf2bp2, Lin28a

Genes annotated directly: involved in, ISS; ISO (4):
- Nudt21 (nudix hydrolase 21)
- Per1 (period circadian regulator 1)
- Tdrd7 (tudor domain containing 7)
- Ythdc1 (YTH N6-methyladenosine RNA binding protein C1)

Genes annotated directly: acts upstream of or within, ISO (11):
- Mir7-1 (microRNA 7-1)
- Mir7-2 (microRNA 7-2)
- Sco1 (synthesis of cytochrome C oxidase 1)
- Mir153 (microRNA 153)
- Npm1 (nucleophosmin 1)
- Mir1a-1 (microRNA 1a-1)
- Epb41l5 (erythrocyte membrane protein band 4.1 like 5)
- Fbxo4 (F-box protein 4)
- Mir139 (microRNA 139)
- Nanos1 (nanos C2HC-type zinc finger 1)
- Mir1 (microRNA 1)

GO term: post-transcriptional regulation of gene expression
Any process that modulates the frequency, rate or extent of gene expression after the production of an RNA transcript.
Identifier: GO:0010608
Synonyms: posttranscriptional regulation of gene expression
Parent terms: is a regulation of gene expression
Child terms with annotated genes: regulation of translation (440); mRNA localization resulting in post-transcriptional regulation of gene expression (3); post-transcriptional gene silencing (397); regulation of RNA stability (283)
